Organism: Xenopus laevis
Source: Alliance of Genome Resources disease annotations
Evidence codes: IEA electronic annotation

Associated genes (1):
- ap4b1.L (adaptor related protein complex 4 subunit beta 1 L homeolog): implicated via orthology, IEA based on AP4B1 (Hsa)

Disease: hereditary spastic paraplegia 47
A hereditary spastic paraplegia that has material basis in mutation in the AP4B1 gene on chromosome 1p13.
Identifier: DOID:0110799
Synonyms: AP4-RELATED INTELLECTUAL DISABILITY AND SPASTIC PARAPLEGIA; autosomal recessive spastic paraplegia 47; CPSQ5; spastic quadriplegic cerebral palsy 5; SPG47
Parent terms: is a autosomal recessive disease; is a spastic quadriplegic cerebral palsy; is a hereditary spastic paraplegia
